Organism: Homo sapiens
Source: Enrichr library GeneSigDB
Set type: gene signatures transcribed from tables of published papers
Resource: https://pubmed.ncbi.nlm.nih.gov/22110038/

Genes (35):
- GBP4 (guanylate binding protein 4)
- ADIPOQ (adiponectin, C1Q and collagen domain containing)
- SERPINA3G
- LLGL1 (LLGL scribble cell polarity complex component 1)
- ITGAX (integrin subunit alpha X)
- MATK (megakaryocyte-associated tyrosine kinase)
- PDGFA (platelet derived growth factor subunit A)
- MMP12 (matrix metallopeptidase 12)
- CISH (cytokine inducible SH2 containing protein)
- PTGIR (prostaglandin I2 receptor)
- PTGS2 (prostaglandin-endoperoxide synthase 2)
- TFRC (transferrin receptor)
- IRGM2
- TGTP1
- CXCL9 (C-X-C motif chemokine ligand 9)
- CDH1 (cadherin 1)
- IGTP
- MRC1 (mannose receptor C-type 1)
- FCGR1
- ARG1 (arginase 1)
- CMPK2 (cytidine/uridine monophosphate kinase 2)
- FN1 (fibronectin 1)
- IIGP1
- CXCL10 (C-X-C motif chemokine ligand 10)
- IFI44 (interferon induced protein 44)
- AIF1 (allograft inflammatory factor 1)
- IFI47
- ID1 (inhibitor of DNA binding 1)
- IL18BP (interleukin 18 binding protein)
- FCRLS
- FCGR2B (Fc gamma receptor IIb)
- KLF4 (KLF transcription factor 4)
- LY6S (lymphocyte antigen 6 family member S)
- IL12RB1 (interleukin 12 receptor subunit beta 1)
- CCL9

Set: 16479545-Table1
Study: PMID:16479545
